Transcription factor: ZNF563 (zinc finger protein 563)
Species: Homo sapiens
Database: ChEA3 tissue library, heart
Content: genes co-expressed with the factor in samples of this tissue

Co-expressed genes (300):
ZNF791 MORC3 ZNF487 ZNF570 ZNF333 MIA2 ZNF680 ZNF790 ZNF394 CTD-2245F17.3 ZNF14 ZNF44 ZNF37A ZNF132 CRPPA ZNF615 ZNF546 RELCH ARL17B ZNF230 POLK LONP2 ZNF585B RNF13 ZNF248
ALPK1 ZNF17 SCAND2P STARD13 ZNF684 DHFR2 NMNAT1 ZNF565 QTMAN ASXL2 TRAF6 MTO1 CHM ZNF429 TM2D1 SLC26A4 CA6 TBC1D23 ZNF283 CNR2 ZNF81 RICTOR CEP85L ATP8B4 CD47
ARHGEF33 GK5 KRABD5 ZNF224 CCDC142 ZNF595 FAM76A MKLN1 BORCS5 COG8 GDAP2 ZNF75D CD3G RAB33B SPATA1 BTBD8 ASCC1 ZNF577 ZNF527 ZNF586 RP11-705C15.2 ARB2A DPH6 DGKE SLC25A16
TMEM192 MTMR12 ZNF454 ZNF721 NUDT13 ZNF599 ZBTB25 CCR4 RP11-632K20.7 GPR155 IBTK FAABTP NMD3 PM20D1 STK3 IFIT5 ZNF674 FBXL3 HSD17B7 RGPD8 LPAR6 CHUK TRPM7 CLN5 ZNF483
RSPH3 MIA3 CCT6B ZNF284 PTPRM TBCCD1 DUSP28 ITCH GRAMD4P3 LRRC37A5P RPH3A PDE12 PTPDC1 HERC4 N4BP2L2 ZNF780B MTHFD2P1 PAG1 SPAG9 PRORSD1P ZNF79 ZNF438 LIPT1 BTN2A3P CNGB3
SPIDR FAM13A DOP1A ZNF470 SLU7 EFCAB13 SPRTN IHO1 RP11-483G21.3 ZNF208 USP8 CCDC127 FNIP1 SMARCA2 PRSS40A NLRC3 PIBF1 GDPGP1 RP11-767L7.1 XIAP ZNF619 KCTD18 DLEU1 DYRK3 GLIPR1L2
SAMD8 KRIT1 CUL5 NEK1 LMBRD2 BKGD HRG TEFM ZNF304 ZHX3 ZNF841 PDCD6IPP2 SH2D6 ZNF37BP PEX2 ATP11B PIK3CA HSPA4L TYW1B AFG1L TMEM33 HERC1 ZNF26 METTL14 SECISBP2L
DNAJC3 RNASEL ZNF547 PPP4R1L CYLD SLC35F5 NCAM2 TRIM23 INO80D ZHX1 RP11-58E21.1 ZNF543 ANKRD44 ZBTB20 ZSCAN5A LNPEP PURA VCPIP1 STAM2 SLC33A1 ZNF41 ZNF343 PIH1D2 MAP3K2 TRNT1
CARD6 RIC1 MAS1 SLC6A14 CRYZL1 MITD1 EFCAB6 GIGYF2 FAM185A DHX29 SPG11 ARFGEF1 DDX60L CDADC1 ZMYM6 FGD4 PXMP4 OTULIN MINDY3 ACKR2 POP4 NEK10 TYW1 HSD17B7P2 ICA1L
APPBP2 EML1 REV3L LYSMD3 ZNF658 ZBTB1 TASL PCDHB11 ZC3H12C ZFAND1 CCNH ILF2P1 DMAC2L ARMC8 ZNF181 SAR1B RBBP5 USP45 MINDY2 SFMBT2 CDKL3 IFIH1 HYCC2 INVS PIGB
ARMC2 PARP14 ITPR1 AGO3 ADK ZNF562 RP11-677N16.1 ZNF829 IL10 ZNF329 PTCD2 ZNF235 AGGF1 ZFX LRRC57 NPHP3-ACAD11 ZNF716 ZNF793 KIF16B CDKL1 PCDHGA6 GVINP1 NAPG SNX13 SLC12A6
CNOT4 NSUN4 PNPLA8 TLR1 WDR47 MYO9A ZNF540 TTC21B AL590235.1 RP11-665C16.1 ZNF776 SLC16A14 MYCBP2 TBC1D19 TBC1D5 ALG14 ABCA6 ASB3 THUMPD1 CCDC7 AP5M1 LMBR1 ZNF728 TBC1D32 NEGR1
